Disease: factor XII deficiency
Species: Homo sapiens
Database: Alliance of Genome Resources disease annotations
Description: A blood coagulation disease that is characterized by prolonged PTT time without clinical symptoms, and has material basis in a mutation in the F12 gene on chromosome 5q33.
Identifier: DOID:2231
Synonyms: Coagulation Factor 12 Deficiency; F12 deficiency; factor 12 deficiencies; Factor 12 Deficiency; factor XII deficiencies; factor XII deficiency disease
Parent terms: is a autosomal recessive disease; is a hemorrhagic disease; is a Inherited Blood Coagulation Disease; is a Coagulation Protein Disorders
Evidence codes: IAGP association of genotype and phenotype; IEA electronic annotation

Associated genes (1):
- F12 (coagulation factor XII): implicated, IAGP PMID:11248286; IAGP PMID:18024408; IAGP PMID:2510163; 2 more | implicated via orthology, IEA based on F12 (Mmu)
